Gene set: VZ in primary visual cortex
Species: Homo sapiens
Database: Harmonizome dataset Allen Brain Atlas Prenatal Human Brain Tissue Gene Expression Profiles
Set type: tissue
Association: gene-tissue associations by differential expression of gene across tissues
Measurement: gene expression by microarray

High expression (1641):
EMC6, CBR3, PACSIN3, THYN1, COA1, MAGOH, PSMB1, MED9, ZNF530, TOMM6, SLC9A3-OT1, THSD1, TIMM10B, JRK, MRPL14, ZNF394, TRMO, ING5, TOE1, LOC285074, CFAP97D1, SMIM12, PPT1, DERL2, UBE2NL,
PARS2, MRPL22, RFT1, DVL2, C2orf68, DSC3, OR12D3, PPIH, KMT5C, RPA2, TBL2, FADS1, RANBP1, MPST, PXT1, TSEN34, CKLF, DNAJC9, ZDHHC6, LOC100129492, DNAJC1, HEG1, MRPL17, SNRPD3, CSTF1,
TMEM60, MRPS17, PIM1, UQCC3, CTSF, CDAN1, RRP8, GSTO2, C1orf174, AJUBA, HEMK2, ABL1, PIH1D1, CDK4, MED28, CCDC127, FANCG, POLR2H, MXD3, RAB5IF, NDUFA6, LOXL4, GCN1, ERH, CENPO,
TMEM144, SCT, OSER1, RELL1, JAM3, PRDX4, METTL25B, C19orf48P, PTAR1, ZCCHC3, RFX5, RTCB, APOM, PLEKHG4, DEFB135, NEK9, TMEM216, H2AZ1, TMEM11, XKR7, CCN1, TSPAN5, GEMIN6, MEPCE, GLYATL2,
USP39, DTYMK, CCDC17, TOR3A, CKS2, ZNF410, RAN, LIPT2, ZNF438, ZNF511, MAN2C1, BMS1, RPLP0P2, MARVELD1, SERF2, ANAPC1, SLC39A1, RAB8B, CEP128, TXNDC12, DELE1, KMT5A, C15orf40, TOB2P1, MLH1,
COX14, RNF121, RNF26, DCANP1, NMT1, SCARNA17, EMG1, EEF1D, POLR1H, KRT7, UROD, NFKB1, OTULIN, NAALADL2, FAS, CNKSR3, MYCNOS, MIR9-1HG, SNRPD1, PPIE, CDIN1, TMEM218, NEMP2, AFMID, DIAPH3,
ZNF572, RPA3, HDAC1, PHB1, GGCX, SLC2A8, GMPS, BCL2L14, LAPTM4B, DHRSX, PAXIP1, SMIM19, CENPV, ALYREF, MRPL9, CRB2, ATRAID, TRAPPC6A, BRCA2, RER1, SLAMF7, TRAPPC2B, MSH5, KRTAP19-6, SIVA1,
HIPK1, RNASEH2C, SNRPG, TRAF3IP2-AS1, IL13RA2, ZNF649, ADAM17, FBXL12, ZNF17, TSN, NOL10, BUD13, METTL17, TTC23, SPG7, SLC1A5, DLGAP1-AS2, AK2, TMEM98, TBC1D1, PLIN5, CDON, ZNF69, MGME1, SAXO6,
IGSF11, TPRA1, METTL1, SDHD, MRPL51, CYB5R5, ABCC4, ATXN7, SLC35F1, DRAM2, NAALADL1, HHLA1, JPT2, ZNF577, MIGA2, PFN4, GTF3C3, MED11, ZDHHC4, TMX2, ZDHHC15, FABP5, ZNF691, CNMD, MPDU1,
SMIM7, PPCDC, CCDC28A, THAP9, ARL5B, PPP1R35, ATF1, IRF1, RECK, DPM3, MAST4, FGFR3, FARS2, PCSK6, MRPS22, EXT1, H2AX, MCM6, POMT2, TMEM186, PUS1, PLCB3, SELENOH, HADH, P3H2,
POT1, NUP37, CHEK2, NUP210, RNPEPL1, RLN2, RAB3GAP2, SCARA3, VKORC1, CHEK2P2, ZNF395, CUTALP, HAUS8, SEC22A, CLN6, CYREN, RCL1, FAM111A, LIMD1, SFT2D1, URB2, LBR, ANGPTL1, FHL1, MIS12,
CHRAC1, MOB3C, TMEM223, ZBTB25, TUBD1, MAPKAP1, TMEM248, FGFBP3, GSTO1, AZIN2, MAT2A, NOTCH1, RPP25L, KLHL12, MIR1915HG, DPH3P1, POLR2D, TEAD4, GLT8D1, FABP5P3, CNPY2, LYSET, TMEM170A, MRM2, IFT25,
INTS14, LOC389895, HES1, ABT1, LOC389842, INTS2, TMPRSS5, DENND11, INVS, CUTC, CALHM2, DZIP1L, TNIP2, DNPEP, CEP85, GNPDA1, CERS2, PPIL3, PHF11, MKS1, S100PBP, MANEA, NIF3L1, EEF1DP3, DNPH1,
MCM7, LRRC42, CNPY4, SOX9-AS1, TNFRSF12A, LRRC1, CKAP2L, E2F6, DHX40, NT5C, INPPL1, MANF, RRM2, HMBS, NCBP2AS2, IFT43, FANCA, GRTP1, TMEM134, SEPHS1, POLR2C, TRIM5, CDCA4, UBIAD1, TLCD3A,
SERTAD3, ITGAE, IVD, MSH2, CLNS1A, KNTC1, SENP2, DYNC2I2, MRPL58, CD59, LOC440181, DRAM1, SMYD4, MBNL2, BEND3, GPC6, POFUT3, KRT10-AS1, REXO2, GPC4, DHFR2, CTDSP1, OPN3, PRM2, SERTAD1,
CEP95, PRIMPOL, HPDL, TOMM5, PDIA4, SEPHS1P4, QTRT2, MCM4, STX10, CHCHD1, PGM2, TRAIP, STOX1, ORAI1, MTAP, ATP1A1-AS1, ADAM15, LURAP1, SAPCD1, MCM2, COL4A6, MIR924HG, PAICS, SHMT1, PHLPP1,
PLK4, IQCC, SPATA24, ARHGEF40, DIPK1C, ERLIN2, RAD51C, GPR108, PRORP, HNRNPC, SUV39H1, WEE1, NUP43, CALCOCO2, TP53I13, TIMM8A, CCDC167, ZHX3, HAUS4, EIF3J-DT, MYO10, SELENOK, DNMBP, FADD, LOC649330,
C3orf49, TICRR, PPWD1, CCDC138, NOTCH4, PCNT, PRMT5, ZNF219, LRRC3B, CNIH4, OSTCP2, SPEN-AS1, ACP6, ORMDL2, RFC5, PRKAA1, PDLIM7, EGLN3, SAP30L, BRAT1, MTERF3, NR1H3, RAD54B, JTB, HSPA14,
SHROOM3, TMEM132B, CD99P1, CHST10, KAT7, LTBP1, KCNJ10, RPP30, LOC728533, C1orf56, TUSC1, OSTCP1, ECI1, POLD3, CEBPG, ANKS6, PSEN1, DDX55, ANAPC11, SEM1, NAPEPLD, TIPIN, DET1, FAHD2A, TMEM35B,
NAA50, WIPI2, LINC00475, RARRES2, RUFY1, L3HYPDH, ID4, NME4, PRPS1, P2RX4, CENPF, BUB1B, NECAP2, RPA1, CKS1BP6, CRIPT, STAMBP, HSPE1P7, FZD8, C11orf40, LZTS2, MCM3, PARP1, PHF19, ERLIN1,
ZIK1, OSTC, PKN3, TRIP6, PSMB8, RFXANK, DCUN1D5, PRELID2, NKAIN3, TFCP2, ZNF76, SPR, CEP192, MOB1A, RPS3, CHD1L, TRMT112, MTHFSD, CBX2, CMTM3, SAP30, CPSF4L, TRIM65, SRP14, GTF3C2,
WDR76, APH1B, CEP55, DORIP1, HROB, LINC02901, TEX19, TEDC2, ZNF559, DSG2, NOX4, C5, NDUFA7, STK11, PLEKHO2, SNAPIN, RLN1, ADGRA3, CENPM, OSGEP, STX8, SMO, MAT2B, YAP1, VANGL1,
SRBD1, GINS2, SMUG1, ATPAF2, STON2, PLD2, MUTYH, ITGB8, CDT1, SP110, ZNF337, SREBF1, OR1D5, LRR1, COQ5, CARD8, ALG5, PDGFD, LRIG1, RRM1, PRSS33, KRCC1, BOC, LOC727803, ENY2,
PSMB9, SYT11, NUAK2, ADK, TTC8, LOC619427, PTCD3, BTG3, LIG1, C1QL1, NSMCE2, RPS27L, RYK, CTDSP2, DHFR, ZNF768, RCC1L, GCFC2, ARAF, PIGN, HLA-A, GALM, SLC16A9, PSTPIP2, NCAPD3,
TMCO6, TMEM67, TRMT2A, H1-5, RAB32, PAWR, COA4, ARHGAP19, IFRD2, CPSF4, MDC1, DAG1, PYCR1, MCMBP, MRPL23, MRPL13, MTARC1, PNP, SDR39U1, DUT, ISCA2, OR2A9P, BBX, FBXO17, ELL3,
ZBED3, SMC5, CERS5, ERBB2, NRARP, FUCA2, E2F5, TMEM14C, CRYAA, RPL22L1, KHNYN, HSPE1, XPOT, TST, CDKN1B, AHCY, SUGCT, TRA2B, WARS2, PHYKPL, MINDY1, METAP1D, METTL23, ENO3, RMI2,
ADRB2, SFRP2, PDE6B, C8orf76, PAGR1, SPECC1L, MSRB1, THOC3, TCTN3, TSPAN6, FBXO43, ACOT9, XBP1, NIPSNAP2, STK3, MYL6, TGIF1, HERC6, MBNL3, MIS18A, IKBIP, FSTL1, C6orf89, SLC47A1, SLC37A4,
BCL2L12, PNRC2, POLG2, RFC1, CHEK1, SGCE, STATH, OMA1, FBXO32, GMNN, RNF130, PPIF, IQCB1, CENPH, PRKCQ-AS1, DCLRE1A, CHAF1B, ASAP3, OR7G1, RAB11B, VEGFA, TXLNG, CNTFR, CARNMT1, DAPK2,
GATAD1, EEF2K, MEA1, RNASE4, WBP4, C19orf18, CTSV, CREB5, PRKAG1, FMO5, CKS1B, MLLT10, DAD1, MRPL50, OARD1, RBMX, GABPA, LRRC37A16P, GINS3, RPN1, ECI2, LOXL1, IGF2BP1, TRIM21, BMPR1A,
ZNF321P, PSRC1, ZNF93, APOBEC3B, PHF10, RIPOR3, XKR8, FAM86C1P, KIF13A, OIP5, TMED9, TRIM25, ZNF543, NEDD4, NLRX1, CDC6, TEFM, IMPA2, UBQLNL, SALL3, LDLR, SOX21, PET100, FGF14-AS2, UBR7,
MSH6, SPDL1, MKI67, TLCD5, H2BC11, POP5, NOC3L, ADPGK, ITGA2, ARSL, SELENOP, REST, TXNRD3, RFC2, TGIF2, LOC100132831, ARHGEF39, LRIG3, MORN1, JMJD4, CELSR1, STARD9, PABPC1L, IGFLR1, BTF3L4,
FAF2, ASF1B, PEX2, WWC2-AS2, SNCAIP, NOTCH2NLA, DLEU1, FAXDC2, ANGEL1, ELP5, ORC6, RNA28S5, LOC100287728, AGTRAP, KRT5, RBL1, MXRA8, TNFRSF19, DSN1, CC2D2A, LAG3, C22orf15, PIMREG, BRCA1, SOAT1,
PRKD1, DUSP16, ZNF732, COL9A1, CAMP, PLIN2, NUDCD2, CPT2, TMSB15A, TEAD2, TMEM129, TCTN1, H2AC17, INSIG1, KBTBD3, CKAP2, FNTA, CCDC22, E2F1, DUSP10, ARL1, KIF4A, SOX3, SNX17, C1orf35,
APOBEC3D, VIM, SFRP1, NMRK2, DCAF7, TEAD3, PMF1, MYCBP, RAD54L, RHPN1-AS1, UNC45A, MTFR2, C14orf119, GLI3, NMU, SEPSECS, HACE1, TMEM68, GUCY1B2, FPGS, IL18R1, DNAJA1, TYK2, GLCCI1, LIPG,
FKBP14, RARRES1, H2BC12, ENKD1, EFNA4, PIGC, ERF, VPS54, ACSS3, USP28, TGFB1, PSKH1, EP400P1, SNHG1, CCDC142, ZNF816, UBE2T, INTS8, POLD1, CSTB, CREM, CPSF3, EXOSC8, UNK, DNAJB1,
CDKN3, MIR9-3HG, CARINH, ZNF22, RNF114, ATP6V0E1, RBBP8, DHX35, ILK, PLP2, ELAC1, DERL3, QARS, NSMCE4A, AAMDC, TCIM, VPS26C, CCDC59, CMC1, TRIM9, TIMMDC1, WDFY2, NDE1, PACRGL, SOX9,
CDC25C, POMK, CREB3L4, TSEN54, COL11A1, TP53, PALLD, RFC4, POLQ, CA12, PGRMC2, CDK1, RCN1, GPX7, SHQ1, PCGF6, CEACAM22P, NEIL3, H1-1, HMGB1, DMRT3, S1PR3, ABCB11, FGFR4, VAMP3,
FAM86C2P, LMAN2, YAE1, SCRN1, PLCE1, EXT2, FAM53B, AEBP2, MICA, BNIP1, AXL, GYPC, DNAJC27, ADSL, SLC25A35, CD72, SCYL3, DIAPH2, COMMD4, RELA, USH1C, MRPL15, COMMD10, SLC2A12, CENPL,
RSRP1, BUB3, H2AC13, COL4A5, H2BC15, PAFAH2, ACACB, MPPED2, SPC24, STOML2, UHRF2, EMC4, SETD5, OTX1, CTSL3P, SPC25, UNC5CL, NUP107, C4orf46, FLJ38668, POC1A, RACGAP1, MFAP2, GFOD3P, SEC11A,
LOC124685, TMEM9, PRIM1, IL33, SHMT2, TMEM39A, MAP2K6, CCDC102A, NUBP1, NUSAP1, RHOQ, TMSB15B, PGGT1B, FKBP9, WASHC5, EXO1, P4HA1, NXT1, ELP2, HEATR5A, ZNF717, IFI44, KIAA1958, LRATD2, RAB36,
CCDC88B, PABIR2, PLA2G3, ALG1, TMEM107, TONSL, FNTB, ADORA2A-AS1, FANCC, KLF15, SMIM20, TLR1, KRTAP9-3, TK1, DCAF13, FBXO5, CEL, PSAT1, LAMTOR5, CLIC1, DEK, XPO1, NDUFA2, FIRRM, PDK3,
TMEM165, TMX1, CCDC134, COL5A1, CWF19L2, PIGM, CCNB1, ITGB3BP, UGGT2, RPL39L, WBP1L, CDH23, PTTG1IP, MOV10, MCAM, CDK2AP1, POLE2, CACNG6, PATZ1, HELLS, ABCB7, ADH5, GPATCH3, CDK2, EXOSC9,
MRPL36, THOC6, LRP10, NAXE, GUCD1, GNRHR2, WDR35, CA3, ZNF257, FLJ16124, TTC17, TMBIM6, ABCB6, ZNF563, HACL2, SMAD3, GDPD3, ZNF480, GINS1, FAT1, AGPAT2, CCNB2, SNAP23, RDM1, ELP4,
SIN3A, AGGF1, TMEM243, RAB9BP1, TAP1, PPARA, WDR49, CENATAC, WDHD1, SLC9B1, MESD, DDX60L, TCHP, INHBB, PDE12, B3GAT2, KCNJ13, GEMIN4, MLH3, HMGN3, CEP43, EME1, BEND7, WDR5B, NSUN7,
IL11RA, UNC119B, HMGN2P46, GLB1L, EFEMP2, TIGD6, CIRBP, SERPINH1, LMNB2, ATF6, TEX30, NOD1, ZNF614, MFAP4, GRSF1, HSPBAP1, COX7B2, FMO4, GSTM5, GJC1, KRABD1, H2BC5, CNN3, MAGOHB, RILPL2,
BLM, CHCHD5, PDIA6, ARAP3, MYBL2, PCLAF, CBR1, SMARCD1, AURKA, NDC1, LINC00339, PIK3C3, KIF23, FGGY, MLC1, PCGF5, ALG14, SPAG5, KIFC1, IRAK1BP1, DRG2, NTPCR, ACVR2B, XRCC1, MAP7D3,
PTGR3, ZNF101, UMPS, LRP4, MRPL11, BOLA2, MTHFD1, ASAP2, DPM1, STAT5B, FKBP9P1, GULP1, DNA2, CCDC8, ECHDC2, MBTPS1, PTBP1, KIF2C, SNRNP40, ZKSCAN2, GCA, HMGA2, MRE11, PCNA, PBXIP1,
AASS, CDC23, H3C8, KDM3A, ZW10, PHIP, NOL7, CFAP300, STON1, SLC2A10, FOXJ1, TULP3, GSTK1, OR2A20P, CHST14, ZNF671, C1RL, TCEA2, ESCO2, UHRF1, RGL2, CENPQ, OPLAH, FN3KRP, KDELR2,
MSRB3, CYBRD1, EIF2D, TTLL4, ALDH7A1, NR2E1, ZBTB39, H1-3, SPCS2, EVA1A, REEP4, TCEAL9, EREG, ROMO1, LOC390705, PDK4, TSPAN31, NINJ1, GMCL1, PRAMEF7, PI4K2B, NOSTRIN, CIAO1, NONO, TLR3,
DYRK4, RLBP1, NPEPL1, TEKT1, LRRC37BP1, FAM111B, VOPP1, ZNF501, IER2, ELOVL1, FANCI, USP40, TTC38, DUS4L, SFT2D3, TMEM79, CSKMT, FZD2, SLC49A4, NUS1, MRPL57, CDKN2AIP, PDLIM2, TIFA, PPP4R2,
MCUB, MUSK, AEN, TM9SF1, TRMT5, DDB1, HORMAD2, FUBP3, APTX, RNASEH2B, BIRC5, RNF213, GINS4, CRLS1, ANKHD1-EIF4EBP3, CUL4A, ATP6V0A2, TMEM187, SLC41A1, SPICE1, DLL1, EBLN2, RIBC2, MCCC2, EMP2,
AMT, ZSCAN12P1, HMGB1P16, DDX18, H2BC4, MSI1, CDC45, CCNK, MCM5, TOB2, RBM28, DCTPP1, RCC2, C1QL4, SYPL1, CEP70, BST2, EXOSC7, DHODH, E2F8, TBC1D5, MRPS16, MBD2, VSIG10, FANCD2,
TOB1, SULT1C4, MRPS31, ADAM9, PTPMT1, UNQ6494, RECQL4, TAS2R43, PRDX6, GOLM1, CD58, LOC126170, CENPK, PEX19, SMG5, NUDT7, COL5A2, POFUT2, ITGB5, LINC00977, GLDC, CASP6, DDIAS, ACP1, LZTFL1,
TRIP11, POLG, GSTZ1, GLO1, PRIM2, CRYZ, PTTG1, C7orf33, MEGF10, DNAAF3, CTSLP6, PTRH2, WAPL, TMEM237, DTL, CTNNAL1, SF3B5, KDSR, ASPM, MDFIC, SEMA5B, CABCOCO1, DGKK, H2BC14, FBXO8,
HEY1, OGFOD2, SLC25A44, SUV39H2, MCM8, PROSER2, CDPF1, RECQL, TMEM238, SLX9, GANAB, CYP7B1, LOC399815, COQ8B, ZNF763, HIGD2B, KIF20A, FAM182A, ZNF112, CASP7, COMT, DESI2, MKRN3, SEPTIN11, HIBCH,
FLNB, NKAPP1, HMGB2, SPTSSA, ALKBH2, ARID3B, PRR34, DDX11, PPIAP31, APPBP2, SLC9B1P1, H1-4, HMSD, TYMS, ALG8, GAS1, FANCF, ACADSB, TMTC4, MAMDC2, IMPDH2, LOC341378, ARSI, MED20, TTPA,
PSME1, TFAP2C, MGARP, LSM2, SLC4A8, ZNF266, TNFRSF17, MYB, CLN5, LMNB1, TBC1D2B, TTF2, H1-2, KLF3, PAX6, CTNS, SETBP1, PRC1, RAD51AP1, PTK7, ZFP36L1, CDCA3, LTA4H, STT3A, NOTCH2,
CAT, KIF1B, DNAAF19, PGAP3, YIPF6, RPP14, OSGEPL1, PHLDB3, NUP35, NRF1, MRC2, SLC13A3, KEAP1, BLZF1, LSM1, TMEM106C, TPPP2, CNTLN, FAM114A1, JAM2, SNRPC, TMEM47, PHB2, PTTG3P, MOB3B,
CENPA, ZNF502, GPX3, UGDH, MORC4, PEX11A, ALG1L1P, GTPBP2, ABHD3, MFSD8, PTTG2, GLYAT, MTTP, NCAPH, KIF22, FAM53C, DBF4B, KANSL3, ITLN2, SNRPF, ARHGEF1, LACTB2, USP25, ATP10D, OTUD4,
FAHD2B, PLEKHA7, GLIDR, NR1H2, CIAO2A, SYTL4, ZNF367, ANXA6, WSCD1, VCAM1, TMED10P1, SUMF1, TFPI2, SLC1A3, H1-0, ARK2N, FCGBP, POLA2, MRPL32, ZCCHC9, PLAUR, ZNF416, LOC150776, NCAPD2, M6PR,
EIF4E2, EXOSC3, GATM, ANAPC16, TIMM10, MGC72080, KDM3B, POLR2J4, RAD51, PRDM16, SKA2, THAP7, NAP1L1, C8orf58, LOC401098, DNM2, MTMR10, C3orf38, SLC39A11, DDX50, GTSE1, NOTCH3, CCDC47, CEP112, RASA4CP,
SSR3, TIGD4, CYFIP1, PIH1D2, FAM117A, CSE1L, GDAP2, STIL, BDH2, ZSCAN31, TINF2, SH3TC1, MIMS2, ZNF212, POLA1, CCNY, ARL6IP6, TRERF1, POLI, POMGNT1, TMEM138, HEATR6, CCDC66, KCTD6, RAB34,
LGALS3, H3C2, PDLIM1, CDC20, GTF2F2, SLC2A4, DENND1A, POGLUT2, LOC389831, TRABD2B, CNBP, OR7E156P, IKBKB, PLSCR1, TTC32, ORC1, VCF1, FAM13A, TMEM18, ANP32E, NNMT, B4GALT1, ARID5A, DNAH1, KPNA2,
ETAA1, ATPAF1, EMX2OS, MCM9, PRKD2, H2BC10, HASPIN, OR2AG1, PAQR4, CRTAP, GEM, EVC2, RIDA, GPX8, KCTD15, ZNF20, CDK5RAP3, SKIL, VNN1, C19orf38, DCPS, H2AC11, MED12L, SLC44A2, SFR1,
LOC100131785, RBBP7, RPAP2, TCF19, ZSCAN20, SEPTIN2, PXDN, NAT9, IQGAP2, OR7E24, SUZ12, RPL8, BRD8, PPM1D, CDC34, CIB1, NRG1, GPBP1L1, IFI27L2, RBBP9, PARP9, UBAC2, SNRNP200, SMC4, TUBGCP3,
ZNF384, PBK, TAGLN2, WRAP73, GPN1, MGC70870, RFC3, ZNF407-AS1, MDFI, HTRA1, COA5, SAT1, SWAP70, NADK2, MYL12A, TMEM14B
